# TNF receptor-associated periodic syndrome

Organism: Rattus norvegicus
Source: Alliance of Genome Resources disease annotations
Evidence codes: IEA electronic annotation

An autoinflammatory disease characterized by recurrent fever, abdominal pain, localized tender skin lesions, arthralgia and myalgia associated with skin, joint, ocular and serosal inflammation that has material basis in heterozygous mutation in the TNFRSF1A gene on chromosome 12p13.

Associated genes (1):
- Tnfrsf1a (TNF receptor superfamily member 1A): implicated via orthology, IEA based on TNFRSF1A (Hsa); IEA based on Tnfrsf1a (Mmu)

Identifier: DOID:0090018
Synonyms: autosomal dominant familial periodic fever; familial hibernian fever; FHF; FPF; hibernian fever; TNF receptor 1-associated periodic syndrome
Parent terms: is a autosomal dominant disease; is a autoinflammatory disease; is a Hereditary Autoinflammatory Diseases
